Hepatoblastoma
Homo sapiens, Harmonizome dataset DisGeNET Gene-Disease Associations

Link: https://www.disgenet.org/browser/0/1/0/C0854796
Set type: disease
Association: gene-disease associations curated from genetic association studies
Measurement: genetic association by data aggregation from genome-wide association and other genetic association studies

Genes (407):
TGFBR2, THY1, F7, CDC20B, KEAP1, HK1, SRSF1, CIB1, DNMT3A, LECT2, APOM, ADIPOQ, GPR162, EPO, NR5A2, AGTR1, DESI1, ATP12A, GNMT, ABCB4, PLAG1, TEAD4, CYP1A1, ELANE, PTPN13,
MAFK, GPC3, CCNA2, RRM1, HPRT1, MYCN, MT1B, NANOG, SETBP1, ALB, ACOX2, DCTN6, GATA4, PIK3CA, SFRP1, POLD1, APOC3, CDC25C, CXXC4, BECN1, HES1, ATP6V0A1, EPHB2, TERT, NQO1,
MTHFD2, SLC37A4, POTEF, PROM1, DLL1, ATP4A, CTNNB1, LPAR1, PCSK9, THPO, IL6, CEBPA, CDKN3, RGN, CLDN2, IFI27, SIGMAR1, BCL2, USP7, POSTN, DRAM1, TMSB4X, TICAM2, CALCA, BAX,
DKK1, DAPK3, MYDGF, MTTP, POLG, NQO2, STAT3, CITED1, PTK2, PTEN, CAPRIN2, MPO, TOP1, SIRT1, WNT1, EGF, PTGS2, SERPINA6, SELENOI, MAPK3, BRCA2, HOXD13, EPOR, IGFBP2, PPARA,
SHH, BAK1, IFNG, HMOX1, SLC6A6, VEGFA, KREMEN1, ACTB, EP300, CASP9, ALPG, HNF1A, APOA1, GABPA, PARP1, DLK1, ASRGL1, CLDN7, SERPINB3, FTH1, ABCG2, GLB1, CIB2, AKT2, NR1H4,
MT1F, DPEP1, CASP8, TP53, SLC33A1, ASZ1, NFE2L2, SPOP, CDH1, MAP3K12, UROD, UACA, CD46, TEP1, MTOR, NLRP3, KLK4, KCNQ1, PRDX6, DNLZ, SAR1B, ASAP1, CAPN3, AMER1, HNF4A,
IGFBP3, DNMT3B, CCND1, ANPEP, CASP3, G6PD, PTCH1, PCLAF, GLI1, EZH2, HDAC2, SMAD4, TNF, SKIC2, IGF1, NFE2L1, EPCAM, MSH2, CD34, SMARCB1, RBBP8, ATP6V1B1, TEK, AKR1B1, PSMD10,
ROCK1, RB1, HSPG2, SERPINF1, TPPP2, TBC1D9, NKD1, SLCO6A1, SKIC3, HIF1A, WWTR1, YY1, HAL, UCP2, CAD, ASNS, CCNE1, GMPS, PTPN11, HLF, AKT1, GPC4, KRAS, TGFA, GJB2,
LDLR, CD44, GC, CARM1, NR1I3, IL33R, TGFB1, ABCC3, ING3, CDKN2C, CST3, ABCC2, PIM1, APC, AHR, FOXP1, MDM2, AXIN1, FHIT, IL25, IL6ST, PPBP, FN1, GLUL, PLAU,
ATRAID, NEUROD1, A2M, NECTIN1, ZNRD2, BIRC5, HMGCS1, PFAS, PPAT, WDR20, SMAD2, POR, INSR, SOAT1, FADD, SLC35G1, PNPLA2, APOE, SOX2, CDKN2B, SF3B1, IL10, SHBG, DERL3, KRT19,
POU5F1, PLK1, MCM9, TXNIP, ZEB1, TACR1, AFP, CCK, HSPB1, PIM2, PPARG, CDKN1A, LIF, SMAD7, DNMT1, CELF1, LCN2, REG3A, XDH, ALDOC, HDAC1, AGT, SLC38A1, CYP1A2, PIM3,
SAV1, HAMP, AXIN2, CDKN1B, CEBPB, ZNF197, NDRG2, SKP2, MDM4, TBX3, IL1B, FOXG1, CXCR2, CDK1, ABCC8, IQGAP2, TEAD2, TUG1, TMED7-TICAM2, C3, ABCB1, CTXND1, VAV1, MYC, CYP7A1,
SHC1, FOXM1, EEF1E1, ANLN, HSPA5, LAMTOR1, TAFAZZIN, TTR, MME, APRT, CTSB, YAP1, ATM, GREB1, ERRFI1, ESR1, CYP3A4, REG1A, SOCS1, PTPA, IGF1R, PPIG, MT-ND5, HTATIP2, DNASE1,
CDKN1C, VIPR1, HNRNPA2B1, SRF, PSMD9, PPP1R9A, HHIP, PIK3CB, MECP2, SERPINA7, EGFR, NOS2, TAC1, PCNA, CFL1, RPL36A, CAT, CLDN1, MAPK1, STUB1, ESRRB, ARG1, TFRC, CADM1, CDKN2A,
GSTK1, CTSL, SMUG1, MLH1, DVL2, ATP8B1, ICAM1, SERPINE1, HGS, CSK, F2, ERBB2, OXA1L, DKK3, LPIN1, TLR4, UHRF1, IGF2, GCG, CFTR, PIK3CD, GOLM1, PIK3CG, SYVN1, P2RX5,
MCM7, COL18A1, HGF, ENG, MT-CO1, HNRNPD, CXCL5, OTC, ABCA1, NOS1, FASLG, CYP2B6, APOB, UBE2I, FAS, MT1G, SREBF2, MRPL58, SLC67A1, RASSF1, RALY, TAT, CYP4F3, EIF4EBP1, MET,
BAAT, DERL2, S100A6, BTRC, TMED7, FAP, FGFR3
